# Serotonin and anxiety

Organism: Mus musculus
Source: miEAA, miRPathDB WikiPathways mature

microRNAs (2):
- mmu-miR-5112
- mmu-miR-96-5p
